Organism: Mus musculus
Source: ChIP-Atlas target genes
Method: ChIP-seq peaks within 1 kb of the transcription start site, averaged over public experiments; at most 1,000 genes are listed

Genes ranked by mean peak score (1000):
Mov10l1, Zfp91, Lpxn, Ptchd3, Ccnb3, Piwil1, Maz, Diablo, Adam2, Ppm1g, Sppl3, Polr1has, Polr1h, Scml1, Ube2t, Acin1, 1700123O20Rik, Tzmp1, 1700010B08Rik, Zc3h7a, Bicral, Ckap5, Jkampl, Cdc20, Pbld2,
Hnrnph3, Sf3b1, Tent5d, Chmp1b2, Prpf19, Rsph1, Cbll1, Zbed4, 1700102P08Rik, Rsbn1, Ddx39a, LOC666331, Rbm14, Gm21992, Cks2, Msh5, Pabpc1, Actl9, Prok2, Ube2s, Med26, Siah1a, Erlin2, Psma8, Upf1,
Dynlt2a2, Dynlt2a3, Tob1, Arl6ip1, Slc25a31, Rab8a, Ybx2, Ube2d2b, Ppp1ccb, Ppp1cc, Srrt, Sephs2, Prdm10, Tcte3, Tmem143, Syngr4, Yy1, H2ax, Gzf1, Gm14595, Gm14590, Usp2, Tbl2, Rfx4, Nol8,
Cenpp, Agbl5, Cep85, Tuba3b, Ccdc61, Ermardl1, Sh3gl1, Tm9sf5, Hormad1, Ermardl2, Spin2-ps1, Ncapd2, Mrpl51, Spin2j, Mcmdc2, Ccp110, Calm2, Swi5, Golga2, Morc2b, Zfp654, Hnrnpa0, Mdc1, Prrc2a, Ptges3,
Zfand4, Kif3b, Hyls1, Snrnp35, Txlng, Defb35, Cep83, Sprtn, Exoc8, 1700010I14Rik, Stk11, Pcnx1, Opa3, Asxl2, Hccs, Gm15246, Brf1, Cmtm2b, Lrrc61, Tram1, Suco, Nup62, Il4i1b, Cggbp1, Atf5,
Slxl1, Stt3b, Ermard, Gpn3, Fam216a, Rsrp1, Arhgap19, Dnajb1, Tdrd12, Gins1, Tcp1, Mrpl18, Hnrnpm, Cdc42ep3, Hnrnpf, Zbtb40, Slc25a21, Nasp, Mindy4, Cpeb2, Rmnd1, Dcph1, Usp32, Taf7l2, Zgrf1,
Larp7, Dnah8, Cox20, Cstf1, Aurka, Hemk2, Eid3, Spcs1, Glt8d1, Mageb3, Ctdspl2, Gm14596, Ccdc192, Fkbp6, Cep43, Cic, Khdrbs1, Noazfp, Cyp46a1, Tmem106c, Cep20, Ndufaf3, Ect2, 1700006A11Rik, Ier5,
Phf6, Zmym6, Setx, Gfpt1, Sycp1, Pgp, Asf1b, Abca15, Edaradd, Cdca8, Airim, Ptpn2, Rad50, Marchf11, Hps5, Gtf2h1, Nek2, Tmed5, Meig1, Ccdc18, Caprin1, Tagap1, Arhgef37, Crem, Alms1,
Ankrd48, Setd2, Setd3, G3bp1, Ccnk, Nedd8, Gmpr2, Usp5, Cdca3, Sptssa, Csl, Catspere2, Tktl2, Srsf19, Ubb, Clgn, Map4, Ptpa, Fkbp7, Crat, Jmjd1c, Dmrtb1, Pla2g6, Golga1, Ldhc,
Coa3, Cntd1, Tmem209, Ssmem1, Pbx4, Msl2, Ddx19b, Rnf212b, Tuba1b, Lrat, Pfkp, Abca14, Knl1, Nup205, Arf4, Atf7ip, Efhd1, Gcna, Dnajb9, Catspere1, Adam32, Rimklb, Meiob, Adarb1, Hsp90aa1,
Spin2d, Spag6l, Tex47, Shroom3, Hsf5, Tmem186, Pmm2, Cfap97, Ercc6, Troap, Srsf3, Ado, Tuba3a, Pom121l2, Eif5a, Asrgl1, Vamp9, Dnaaf6, Dcaf11, Magea14, Pomt1, Morf4l1, Trim59, Nr2c2, Espl1,
Mlec, Calm3, Dgke, Impa1, Pbk, Acr, Rfx2, Nudc, Rbm33, Mis18bp1, H2bc1, H2ac1, Tmem230, Tmsb10, Nabp1, Pebp4, Tesmin, Slc39a6, Elp2, Urb2, Taf5l, Pom121l12, Prkn, Pacrg, Mroh2b,
Zfy1, Supt20, Haus4, Plaat5, Slco6d1, Fbxo30, Ercc6l, Odad1, Uqcc1, Lypd10, Zscan2, Mroh4, Hyou1, Klhdc1, Ilf3, Top3a, Smcr8, Mt2, Henmt1, Hspa2, Gm16430, Gm16405, Adcy10, Kctd9, Cdca2,
Sertad1, Cenpv, Top2a, Meioc, Prps1l1, Cfap47, Sox30, Rpp14, Htd2, Birc2, Upf3a, Abl1, Ncoa5, Ropn1l, Agtrap, Tpp2, Zbtb9, Msto1, Sycp3, Pcid2, Cul4a, Fbxo8, Cep44, 4930519G04Rik, Zfp263,
Mplkipl1, Rassf1, Rnf168, Dnph1, Faf2, Pld6, Rbm5, Hnrnph1, Ints13, Fgfr1op2, Socs1, Nfyc, Kifc1, Cfap161, Pnrc1, Adam5, Rad54b, Cdan1, Psmc3, Lcmt2, Mapda, Traf2, Spesp1, Ddb1, Spata17,
Gpatch2, Cenpf, Wee1, Ftmt, Srsf1, Rps9, Poli, Birc6, Scoc, Lsm6, Add3, Otud7a, Pigv, Thbs3, Mtx1, Adam3, Ncaph, Tchp, Efcab14, Piga, Ube2n, Rbm44, Wipi2, Srsf2, Mfsd11,
Tpi1, B9d2, Usp1, Mt1, Cecr2, Ipo9, Dtymk, Nsdhl, Cetn2, Pim1, Pcnt, Zfp1, Scpep1, Stard6, 4930503L19Rik, Snrnp70, Osbpl1a, Nxf2, Cebpg, Stag3, Smc4, Ranbp3, Ift80, Gpc2, Repin1,
Jmjd7, Tusc1, Ncoa4, Skp2, Pramex1, Lmbrd2, Cep70, Tmem170, Hapstr1, Ints7, Dtl, Adad2, Zbtb22, Ythdf3, Hjurp, A730008H23Rik, Rad9a, Esyt2, Ppm1a, Pnisr, Dym, Rad18, Ypel1, U2af2, Dctn4,
Pdhb, Zswim3, Acot8, Dkkl1, Ap1s2, Tbpl1, Slc25a38, Utp18, Slc7a5, Mbtd1, Rmi2, Cap1, Stxbp6, Rbm39, Dnaaf2, Pdhx, Apip, Spty2d1, Enkd1, 4933405L10Rik, Trmt10c, Phospho2, Cfap210, Dars2, Mzt2,
Flacc1, Mul1, Smpd5, Cdkn2d, Tbc1d31, Dennd5b, Prr7, Pcbp3, Gm9, Plekhg2, Hmgcr, Septin2, Mmachc, Hdlbp, Ccdc163, Tdrd7, Cand1, Necap1, Pspc1, Catsperb, Aprt, Stk38l, Ccnl2, Spsb3, Nubp2,
Bod1, Bcap31, Abcd1, Hgh1, Nnt, Dipk1b, Cpap, Tada1, Marchf10, Smarca5, Mib1, Cfap298, Tedc1, Atosa, Bclaf1, Itfg2, Cep295, Meiosin, Gss, Gpr68, Dbi, Cfap43, 3110009E18Rik, Fpgs, Ptp4a1,
Crisp2, Hmgb2, Arhgap33, Rangrf, Lratd1, 1700029F12Rik, Gk2, Kri1, Slc9b1, Kat7, Atp6v0e2, Kifc5b, Xpo5, Polh, Hnrnpul1, Angel1, Sub1, Ttbk2, Myl6b, Fam241a, Fem1al, Ankrd69, Dmwd, Ptpn20, Ndufb11b,
Gm3629, Usp9y, Shcbp1l, Ankrd53, Galc, Ep400, Tbc1d25, Pbp2, Sil1, Cetn1, Ap2b1, Fus, Mesp1, Akr1b1, Cdk11b, Osbpl9, Lancl1, Pabir2, Nop9, Dhrs1, Spag6, Fdft1, Zfp711, Jpt1, Fzr1,
Dynlt1f, Dynlt1c, Pbrm1, Hilpda, Dut, Kpna2, Slc71a2, Cops3, Trp53inp2, Tyw1, Sbds, Phf20, Cdk5rap3, Dap3, Usp11, Senp1, Pfkm, Prkcsh, Fabp9, Odad3, Mea1, Klhdc3, Atr, 1700065D16Rik, Selenof,
Rasal2, Mfn2, Hs2st1, Ezh2, Ciao2a, Pak4, Shmt1, Cul4b, Zfp54, Otud6b, Kif20a, Brd8, Rab28, Zfp668, Zfp646, Hnrnpl, Gm14625, Ddx5, Cep95, Rsph3a, Prr19, Ankrd63, Trappc1, Cntrob, Tmem127,
Ciao1, Tbp, Icmt, Pbdc1, Ash2l, Pom121, Pan2, Acot7, Zfp438, Tmem126a, Suv39h1, Pias4, Hnrnpr, Stard4, Stil, Immt, Tfpt, Prpf31, Dnah14, Fsip2l, Zfp446, Haus1, Fntb, Nup50, Anks3,
Dnaaf8, Tra2b, Tssk6, Ndufa13, Acsl6, Kdm8, Pnma1, Ovol2, Hspa9, Eif4e, Mecp2, Magi2, Slc33a1, Odf4, Klf9, Tcam1, Eif3e, Gpbp1l1, Rmnd5b, Stk38, Morc2a, Leng8, Cmtm2a, Gmcl1, Lig3,
Clasp1, Ptdss2, Yif1b, Setd5, Dnaja3, Raver1, Nuf2, Agbl3, Mgll, Fadd, Zfp382, Tekt4, Ppp4r1, Cox8c, Yars1, Smyd5, Smyd4, S100pbp, Rpa1, Ldhal6b, Txndc12, Snx1, Exosc5, Btf3l4, Bckdha,
Xpnpep3, St13, Zbed3, Wdr13, Adam12, Nolc1, Gmfb, Zfp644, Larp1b, 9530068E07Rik, Pgk2, Fam178b, Ccdc158, Otud1, Fbxo5, Larp1, Rprml, Luc7l2, Fam50b, Cfap65, Slc25a28, Atf2, Pigt, Spats2, Cnnm2,
Bcl2l12, Rlf, Mknk2, Dnm3, Tmem45b, Slc25a54, Sycp2, Selenos, Tex30, Banp, Trim37, Spink2, Cbl, Thrap3, Kctd7, CK137956, Pknox1, Canx, Cdk19, 1700034J05Rik, Nudcd3, Nkrf, Anapc11, Alyref, Natd1,
Pals1, Id4, Gm3636, Vta1, Pramel1, Ube2d3, Dazap1, Wdr62, Zbtb44, Ube2c, Zbtb49, Lyar, Ddit3, Chkb, Spag17, Mcl1, Lrrc63, Lcp1, Cd55b, Bub1b, Eif4b, Potefam1, Pwwp3b, Gpank1, Csnk2b,
Calm1, Ldaf1, Exosc3, Racgap1, Fam53a, Ing3, Rbbp7, Ddx20, Vac14, Gm5617, Shq1, Mapk6, Gnaz, Tbc1d13, Rfesd, Mpzl1, Calr, B3galnt2, Smarcd2, Slc43a2, Wdtc1, Mat2a, Tfip11, Etfdh, 4930579G24Rik,
Oser1, Dcdc2a, Igfbp7, Polr3k, Exo5, Asb1, Ift140, Fkbp4, Ccdc166, Rbm6, Kbtbd6, Uggt2, Hspb9, Gpr62, Inpp5f, Arhgap20, Prc1, Rab11fip2, Fam221a, Gm1096, Sgms1, Tbl1xr1, Stat2, Shprh, Tasor,
Riok1, Cage1, Bloc1s4, Atp6ap2, Tubb4b, H3f3b, Prss39, Dars1, Usp8, Coq7, Tatdn2, Mrpl53, Dnhd1, Plekhf1, Rimbp3, Hsdl1, Dnaaf1, Sumo3, Gdpd1, Cltc, Pwwp3a, Polr2a, Sptbn1, Mroh2a, Ergic2,
Gna11, Ptprs, Rbm46, Cdca4, Ap4e1, Fktn, Mtfr1l, Mreg, Wipi1, Aurkb, Ppp3r2, Bsg, Spint2, Dnajb12, Tssc4, Stpg4, Ddx42, Ccdc47, Spag9, Capstert, Bri3bp, Ift70a2, Abhd4, Ralgps2, Tsga8,
Eid2, Cit, Srgn, Slc13a5, Pde3b, Spout1, Abcf1, Ufsp2, Pgam2, Dio2, Cfap96, Slc4a8, Lnpk, Lmnb1, Ppan, Hnrnpa2b1, Ccdc7b, Cbx3, Ppp1cb, Arhgap35, Mllt10, Pnpla8, Akirin2, Nck1, Trap1,
Pgap2, Nup98, Vkorc1l1, Nicn1, Mdm2, Sae1, Setd4, Nup93, Tnfaip1, Ift20, Siah2, Ddx46, Adprh, Ino80, Wapl, Ubap2, Ino80c, Ddx17, Diaph3, Haspin, Gpx4, Shld1, Boll, Cdc42ep4, Nup42,
Plag1, Gnai3, Zfp943, Zfp942, Vwa2, Tmbim7, Mrs2, Ccar1, Pradc1, Cct7, Ints6, Zfp944, Zfp758, Il3ra, Txndc17, Son, Prrt2, Krtcap3, Gart, 4933427D14Rik, Smarca4, Lca5, Frat2, Cbx1, Arid2,
Ercc4, Faah, Stk17b, Phrf1, Nup214, Psat1, Maoa, Dvl2, Lonrf3, Kcnmb4, Abhd17c, Tex261, Ppp1r7, Pask, Atxn7l3b, Lypd11, Tdrkh, Zfp398, Rpl27, Pebp1, Speer2, Ppp1r3f, Fmr1, Zfp143, Taf1d,
Suz12, Prpf40a, Arl6ip6, Bkgd, Ndufa5, Asb15, Rasl2-9, Rpl18a, Rcbtb2, Msl3, Adam18, Zfp597, Gnb2, Fhip2a, Senp2, Coxfa4l3, Tbc1d5, Sdccag8, Matr3, Cep170, Tmem263, Rheb, Fhl4, Arhgef4, Zfp41

Factor: Mybl1 (Myb proto-oncogene like 1)
